Organism: Homo sapiens
Source: Harmonizome dataset GO Biological Process Annotations 2023
Set type: biological process
Association: gene-biological process associations from curated gene annotations
Measurement: association by literature curation

Genes (35):
- APBB2 (amyloid beta precursor protein binding family B member 2)
- AURKAIP1 (aurora kinase A interacting protein 1)
- AURKB (aurora kinase B)
- BAZ1B (bromodomain adjacent to zinc finger domain 1B)
- BMP4 (bone morphogenetic protein 4)
- BMP7 (bone morphogenetic protein 7)
- CCP110 (centriolar coiled-coil protein 110)
- CHEK1 (checkpoint kinase 1)
- CHMP2A (charged multivesicular body protein 2A)
- CHMP4C (charged multivesicular body protein 4C)
- DAB2IP (DAB2 interacting protein)
- DMRT1 (doublesex and mab-3 related transcription factor 1)
- DUX4L1 (double homeobox 4 like 1 (pseudogene))
- E2F7 (E2F transcription factor 7)
- E2F8 (E2F transcription factor 8)
- ESPL1 (extra spindle pole bodies like 1, separase)
- FBXO43 (F-box protein 43)
- FBXO5 (F-box protein 5)
- FOXO4 (forkhead box O4)
- GPER1 (G protein-coupled estrogen receptor 1)
- HLA-G (major histocompatibility complex, class I, G)
- KIF25 (kinesin family member 25)
- NANOS2 (nanos C2HC-type zinc finger 2)
- NEK2 (NIMA related kinase 2)
- NME6 (NME/NM23 nucleoside diphosphate kinase 6)
- PPP1R10 (protein phosphatase 1 regulatory subunit 10)
- SMARCA5 (SNF2 related chromatin remodeling ATPase 5)
- TERF1 (telomeric repeat binding factor 1)
- TERF2 (telomeric repeat binding factor 2)
- TOM1L1 (target of myb1 like 1 membrane trafficking protein)
- TOM1L2 (target of myb1 like 2 membrane trafficking protein)
- TP53 (tumor protein p53)
- VPS4A (vacuolar protein sorting 4 homolog A)
- WAPL (WAPL cohesin release factor)
- ZFYVE19 (zinc finger FYVE-type containing 19)

Gene set: negative regulation of cell cycle process
Any process that decreases the rate, frequency or extent of a cellular process that is involved in the progression of biochemical and morphological phases and events that occur in a cell during successive cell replication or nuclear replication events. (Gene Ontology, GO_0010948)
Link: http://amigo.geneontology.org/amigo/term/GO_0010948
